microRNA set: GO0005759 mitochondrial matrix
Species: Mus musculus
Database: miEAA, miRWalk GO mature

microRNAs (19):
- mmu-miR-122-5p
- mmu-miR-124-3p
- mmu-miR-136-5p
- mmu-miR-15a-5p
- mmu-miR-17-5p
- mmu-miR-181a-5p
- mmu-miR-181b-5p
- mmu-miR-1a-3p
- mmu-miR-223-3p
- mmu-miR-23b-3p
- mmu-miR-26a-5p
- mmu-miR-30e-5p
- mmu-miR-324-3p
- mmu-miR-340-5p
- mmu-miR-34b-5p
- mmu-miR-425-5p
- mmu-miR-743a-3p
- mmu-miR-7b-5p
- mmu-miR-9-5p
